Organism: Mus musculus
Source: MSigDB 2026.2.Mm, Mammalian Phenotype Ontology

Members (7):
- Rgs21 (regulator of G-protein signalling 21)
- Tas1r1 (taste receptor, type 1, member 1)
- Trpm5 (transient receptor potential cation channel, subfamily M, member 5)
- Gnat3 (G protein subunit alpha transducin 3)
- Pou2f3 (POU domain, class 2, transcription factor 3)
- Calhm3 (calcium homeostasis modulator 3)
- Tas1r3 (taste receptor, type 1, member 3)

Gene list: MP_ABNORMAL_UMAMI_TASTE_SENSITIVITY
changes in the ability to perceive a particular flavor or suggestion of something umami (savory) by the chemoreceptors of the gustatory system
Exact source: MP:0004213
